Organism: Homo sapiens
Source: Human Phenotype Ontology gene annotations

Genes with this phenotype in their diseases (1):
- LMX1B (LIM homeobox transcription factor 1 beta): Nail-patella syndrome (ORPHA:2614, occasional); nail-patella syndrome (OMIM:161200)

Phenotype: Lester's sign
A zone of darker pigmentation around the central part of the iris with a roughly cloverleaf or flower shape.
Identifier: HP:0009781
Parent terms: is a Heterochromia iridis
